microRNA set: HIF3A
Species: Homo sapiens
Database: miEAA, NPInter mature

microRNAs (4):
- hsa-miR-1236-3p
- hsa-miR-1972
- hsa-miR-1976
- hsa-miR-188-3p
